genital herpes
Homo sapiens, Rat Genome Database disease ontology annotations

A herpes simplex that results in infection located in genital system, or located in rectum, has material basis in Human herpesvirus 1 (Simplexvirus humanalpha1) or 2 (Simplexvirus humanalpha2), which is transmitted by sexual contact. The infection has symptom sores, has symptom fever, and has symptom swollen glands.

Identifier: DOID:8704
Synonyms: genital herpes simplex; herpes genitalia; herpes genitalis; Herpes Simplex Virus Genital Infection; venereal herpes; virus-genital herpes
Parent terms: is a herpes simplex; is a Viral Sexually Transmitted Diseases
Evidence codes: IAGP association of genotype and phenotype; IEP expression pattern; ISO sequence orthology

Genes annotated directly (9):
- CCL5 (C-C motif chemokine ligand 5): ISO PMID:12502811
- IFNAR1 (interferon alpha and beta receptor subunit 1): exacerbates, ISO PMID:28264883
- IFNG (interferon gamma): ISO PMID:10366565
- IL21 (interleukin 21): treatment, ISO PMID:24358128
- IL3 (interleukin 3): IEP PMID:21175248
- IRF9 (interferon regulatory factor 9): exacerbates, ISO PMID:28264883
- NFE2L2 (NFE2 like bZIP transcription factor 2): ameliorates, ISO PMID:31555293
- RNASEL (ribonuclease L): severity, ISO PMID:17157346
- STAT4 (signal transducer and activator of transcription 4): severity, IAGP PMID:22718836 | treatment, IAGP PMID:22718836
